# regulatory ncRNA-mediated gene silencing

Organism: Candidozyma auris
Source: Gene Ontology annotations
Aspect: biological process
Evidence codes: IEA electronic annotation

A process in which an regulatory non-coding RNA molecule reduces expression of target genes. This can occur pre-transcriptionally by assembly of heterochromatin and prevention of transcription or co- or post-transcriptionally by targeting RNAs for degradation or by interfering with splicing or translation. This process starts once the inhibitory RNA molecule has been transcribed, and includes processing of the RNA such as cleavage, modifications, transport from the nucleus to the cytoplasm, loading onto the RISC complex, and the effect on transcription or translation.

Genes annotated directly (1):
- B9J08_004509: acts upstream of or within, IEA

Further genes annotated to more specific terms (5):
B9J08_001693, B9J08_005368, B9J08_001349, RPB2, HSP90

Identifier: GO:0031047
Synonyms: RNA-dependent gene silencing
Parent terms: is a negative regulation of gene expression
Child terms with annotated genes: regulatory ncRNA-mediated heterochromatin formation (5)
